# PMC9574418-mmc3.xlsx-day 7 GSEA Gene Sets-day 7 DOWN GSEA Network

Organism: Homo sapiens
Source: Enrichr library Rummagene signatures
Set type: gene sets mined from supplementary tables of open-access papers
Resource: https://rummagene.com/

Labelled down (26):
KIZ EMD MVB12A RAD23A ACADS CRACR2A HSPA1B TTC12 SPACA9 VPS37A HSPA1A PHF1 KLHL4 TMUB1 WDR13 PIBF1 G6PD CPEB1 TTC39A ZNF322 ACTR1B WHRN KLHL12 PARP3 AGBL4
PLA2G6

Study: PMC9574418
